Relations of Homo sapiens SNORA17B in curated interaction databases, through Pathway Commons

SNORA17B interacts with SHMT2 (BioGRID) [PMID 22658674].